Organism: Homo sapiens
Source: Alliance of Genome Resources disease annotations
Evidence codes: IAGP association of genotype and phenotype; IEP expression pattern

Associated genes (16):
- MIR20A (microRNA 20a): marker, IEP PMID:26781875
- ADAR (adenosine deaminase RNA specific): implicated, IAGP PMID:31882741
- MX1 (MX dynamin like GTPase 1): marker, IEP PMID:28736973
- FGFR3 (fibroblast growth factor receptor 3): implicated, IAGP PMID:25056374
- MIR21 (microRNA 21): marker, IEP PMID:26010154
- TLR3 (toll like receptor 3): marker, IEP PMID:20473890
- GSTM1 (glutathione S-transferase mu 1): implicated, IAGP PMID:16360200
- CD274 (CD274 molecule): marker, IEP PMID:23521696
- TLR9 (toll like receptor 9): marker, IEP PMID:20473890
- EGFR (epidermal growth factor receptor): marker, IEP PMID:31430224
- CCNG1 (cyclin G1): marker, IEP PMID:16845792
- HLA-DRB1 (major histocompatibility complex, class II, DR beta 1): implicated, IAGP PMID:12918070; IAGP PMID:19272325; IAGP PMID:12941545
- FOXP3 (forkhead box P3): implicated, IAGP PMID:31177386
- CDKN2A (cyclin dependent kinase inhibitor 2A): marker, IEP PMID:16406113; IEP PMID:16415792
- IL33R (interleukin 33 receptor): marker, IEP PMID:30935248
- HLA-DPB1 (major histocompatibility complex, class II, DP beta 1): implicated, IAGP PMID:17349874

Shown not to apply (1):
- MTHFR (methylenetetrahydrofolate reductase): not implicated, IAGP PMID:23444906

Further genes annotated to more specific terms (38):
- IFNA6 (interferon alpha 6)
- CTLA4 (cytotoxic T-lymphocyte associated protein 4)
- MYD88 (MYD88 innate immune signal transduction adaptor)
- TLR8 (toll like receptor 8)
- TLR7 (toll like receptor 7)
- TNFRSF18 (TNF receptor superfamily member 18)
- PTPN11 (protein tyrosine phosphatase non-receptor type 11)
- GSDMB (gasdermin B)
- KLRK1 (killer cell lectin like receptor K1)
- IL2 (interleukin 2)
- KIR3DS1 (killer cell immunoglobulin like receptor, three Ig domains and short cytoplasmic tail 1)
- TLR4 (toll like receptor 4)
- IL6 (interleukin 6)
- SERPINF1 (serpin family F member 1)
- HLA-DQB1 (major histocompatibility complex, class II, DQ beta 1)
- TGFB1 (transforming growth factor beta 1)
- NLRP1 (NLR family pyrin domain containing 1)
- TMC8 (transmembrane channel like 8)
- CCL20 (C-C motif chemokine ligand 20)
- KIR2DS5 (killer cell immunoglobulin like receptor, two Ig domains and short cytoplasmic tail 5)
- CIB1 (calcium and integrin binding 1)
- PTPN6 (protein tyrosine phosphatase non-receptor type 6)
- IL10 (interleukin 10)
- NLRP3 (NLR family pyrin domain containing 3)
- TAP1 (transporter 1, ATP binding cassette subfamily B member)
- IL12B (interleukin 12B)
- IL7 (interleukin 7)
- IL4 (interleukin 4)
- TLR2 (toll like receptor 2)
- IL21 (interleukin 21)
- CXCR4 (C-X-C motif chemokine receptor 4)
- KIR2DS1 (killer cell immunoglobulin like receptor, two Ig domains and short cytoplasmic tail 1)
- IL32 (interleukin 32)
- TNF (tumor necrosis factor)
- RHOH (ras homolog family member H)
- NCR1 (natural cytotoxicity triggering receptor 1)
- TMC6 (transmembrane channel like 6)
- PDCD1 (programmed cell death 1)

Disease: Human papillomavirus infectious disease
A viral infectious disease that has material basis in human papillomaviruses, which establish productive infections only in the stratified epithelium of the skin or mucous membranes. These viruses cause warts and sometimes tumors. They are transmitted by sexual contact.
Identifier: DOID:11166
Synonyms: HPV; Papillomavirus Infection; papillomavirus infections; papillomavirus infectious disease
Parent terms: is a DNA Virus Infections; is a Uterine Cervical Neoplasms; is a Tumor Virus Infections
Child terms with annotated genes: recurrent respiratory papillomatosis (13); common wart (1); skin papilloma (32)
